Organism: Homo sapiens
Source: Harmonizome dataset GO Biological Process Annotations 2023
Set type: biological process
Association: gene-biological process associations from curated gene annotations
Measurement: association by literature curation

Genes (21):
- OSBPL11 (oxysterol binding protein like 11)
- HILPDA (hypoxia inducible lipid droplet associated)
- PLIN5 (perilipin 5)
- CIDEA (cell death inducing DFFA like effector a)
- C3 (complement C3)
- SREBF2 (sterol regulatory element binding transcription factor 2)
- LCP1 (lymphocyte cytosolic protein 1)
- PLA2G10 (phospholipase A2 group X)
- IKBKE (inhibitor of nuclear factor kappa B kinase subunit epsilon)
- FITM1 (fat storage inducing transmembrane protein 1)
- PLIN2 (perilipin 2)
- EHD1 (EH domain containing 1)
- NFKB1 (nuclear factor kappa B subunit 1)
- FITM2 (fat storage inducing transmembrane protein 2)
- VSTM2A (V-set and transmembrane domain containing 2A)
- MSR1 (macrophage scavenger receptor 1)
- APOC4 (apolipoprotein C4)
- PLIN3 (perilipin 3)
- SCARB1 (scavenger receptor class B member 1)
- ZC3H12A (zinc finger CCCH-type containing 12A)
- APOB (apolipoprotein B)

Gene set: positive regulation of lipid storage
Any process that increases the rate, frequency or extent of lipid storage. Lipid storage is the accumulation and maintenance in cells or tissues of lipids, compounds soluble in organic solvents but insoluble or sparingly soluble in aqueous solvents. Lipid reserves can be accumulated during early developmental stages for mobilization and utilization at later stages of development. (Gene Ontology, GO_0010884)
Link: http://amigo.geneontology.org/amigo/term/GO_0010884
